Gene set: Mucocele
Species: Homo sapiens
Database: Harmonizome dataset HuGE Navigator Gene-Phenotype Associations
Set type: phenotype
Association: gene-phenotype associations by automated GWAS curation
Measurement: genetic association by text-mining

Genes (12):
AKT1, APC, GNAS, IDH1, JAK3, KRAS, MET, PIK3CA, RB1, SMAD4, STK11, TP53
